# developmental and epileptic encephalopathy 31A

Organism: Homo sapiens
Source: Alliance of Genome Resources disease annotations
Evidence codes: IAGP association of genotype and phenotype; IEA electronic annotation

A developmental and epileptic encephalopathy characterized by onset in the first months or years of life of refractory seizures and global developmental delay from early infancy that has material basis in heterozygous mutation in the DNM1 gene on chromosome 9q34.

Associated genes (1):
- DNM1 (dynamin 1): implicated via orthology, IEA based on Dnm1 (Mmu) | implicated, IAGP

Identifier: DOID:0080437
Synonyms: DEE31; DEE31A; developmental and epileptic encephalopathy 31; developmental and epileptic encephalopathy 31A, autosomal dominant; early infantile epileptic encephalopathy 31; EIEE31
Parent terms: is a early infantile epileptic encephalopathy; is a autosomal dominant disease; is a developmental and epileptic encephalopathy
